Organism: Homo sapiens
Source: Gene Ontology annotations
Aspect: biological process
Evidence codes: IDA direct assay; IEA electronic annotation; ISS sequence or structural similarity

Genes annotated directly (3):
- SOCS2 (suppressor of cytokine signaling 2): involved in, IDA PMID:21980433; IDA PMID:25505247; IDA PMID:34857742
- GDF15 (growth differentiation factor 15): involved in, ISS; IEA
- LEPROT (leptin receptor overlapping transcript): involved in, IDA PMID:19907080

GO term: negative regulation of growth hormone receptor signaling pathway
Any process that decreases the rate, frequency or extent of the growth hormone receptor signaling pathway. The growth hormone receptor signaling pathway is the series of molecular signals generated as a consequence of growth hormone receptor binding to its physiological ligand.
Identifier: GO:0060400
Synonyms: negative regulation of growth hormone receptor signalling pathway
Parent terms: is a negative regulation of signal transduction; is a regulation of growth hormone receptor signaling pathway
Regulates: negatively regulates growth hormone receptor signaling pathway
